Organism: Rattus norvegicus
Source: Rat Genome Database disease ontology annotations
Evidence codes: ISO sequence orthology

Genes annotated directly (1):
- Msh6 (mutS homolog 6): ISO from OMIM; ISO from ClinVar PMID:10471527

Disease: Mismatch Repair Cancer Syndrome 3
Identifier: DOID:9009145
Synonyms: MMRCS3
Parent terms: is a mismatch repair cancer syndrome
